# negative regulation of single stranded viral RNA replication via double stranded DNA intermediate (GO:0045869)

Organism: Rattus norvegicus
Source: miEAA, GO Annotations indirect mature

microRNAs (1):
rno-let-7d-3p
